Organism: Schizosaccharomyces pombe
Source: Gene Ontology annotations
Aspect: biological process
Evidence codes: IMP mutant phenotype

Genes annotated directly (1):
- pac1 (double-strand-specific ribonuclease Pac1): involved in, IMP (has input snoU14) PMID:34352089; IMP (has input sno16) PMID:34352089; IMP (has input snr79) PMID:34352089

GO term: box C/D sno(s)RNA 5'-end processing
Any process involved in forming the mature 5' end of a box C/D RNA molecule.
Identifier: GO:0106410
Parent terms: is a box C/D sno(s)RNA processing; is a snoRNA 2,2,7-trimethylguanosine (TMG) capping
